C15orf52
Homo sapiens, miEAA, NPInter mature

microRNAs (7):
hsa-miR-139-3p, hsa-miR-582-3p, hsa-miR-144-3p, hsa-miR-199b-5p, hsa-miR-3129-5p, hsa-miR-199a-5p, hsa-miR-4676-3p
